Organism: Homo sapiens
Source: ChEA3 tissue library, endocrine glands
Content: genes co-expressed with the factor in samples of this tissue

Co-expressed genes (300):
GHC-602D8.2, POU4F3, MRPS15P1, REC114, KRT18P4, RP11-14I17.1, DPPA2P2, LINGO3, NUTM2E, MEP1B, RP11-468O2.1, TRHR, RPL12P24, IQCJ, MARK2P17, AP5Z1, RP11-456P18.2, ADAM11, OR5AU1, AKAP17BP, CLDN19, GALR2, PDC, SLC23A1, TSC1,
CICP16, ATP6V0D1, RP1-232L22__A.1, ASH1L, MARK3P3, OVGP1, CD300LB, FUT5, MARK2P6, WDR26, TET3, RP11-382M14.1, FREY1, SLC35G6, RP4-764D2.1, OGFOD1P1, RP11-18B3.3, MAP3K19, SNX8, ATF4, KYAT1, POU1F1, LHX4, OSTM1, RP3-391O22.3,
ATG14, GOLGA6D, SLC25A44, RP11-723O4.3, SLC10A5P1, KIDINS220, INTS2, LZTFL1, MIA, SDAD1P1, OR2L13, MTCO1P4, ATP6V1C1, AMH, CHRM4, TMEM95, LATS2, ZNF300, PUM1, WDR49, RP11-727F15.14, ZFYVE26, GPBP1L1, TAS2R9, AP001331.1,
RP11-1006G14.5, SNX32, TRIM64EP, SIGLEC18P, MXD1, SMARCE1P3, RP11-361M10.3, KDM5C, ATP6V0E1, ZNF207, PGAM1P3, WASHC2C, LY96, CLK3P2, VDAC2P4, PPP1R15A, POU2F1, MTND1P5, PPT1, MAP7D2, DLX2, TFAP2E, NPTN, KHDC4, FOXD4L6,
RP11-365D23.2, CDCP2, CEP162, TAF2, KRT8P29, SLC12A6, REM2, GLA, CCDC83, MYSM1, OR2L2, PPP1R2P6, TNKS2, TCF24, LSMEM1, RP11-46A10.8, DVL2, RNF114, AOC2, RRP8, HNRNPC, UBTFL1, APOBEC4, RAB5CP2, SPATA25,
RP11-417N10.3, UBR5, LGALS8, RP11-430G17.1, SAP18P3, SBNO1, RP1-102G20.2, PEA15, LAMP1, OR9A3P, PAQR6, RLF, UBR4, GOLGA6A, RNF185, RBM19, PSMA2P1, CTD-2619J13.1, KCNS1, TRPM7, WASHC5, UBXN7, ATP6V1H, SACK1G, GS1-304P7.1,
GNAT1, CKAP2P1, WASHC2A, THOC6, TEX10, UAP1L1, ZBTB40, GTF2H1, GBA1, POU5F1P4, PPRC1, XKR6, RP11-309L24.4, AC006539.3, AC005559.3, MEX3C, FLCN, NUDT17, FOXD4L1, DIP2B, SFPQ, ASS1P12, FAM209A, TMBIM6, APC2,
RP11-767N6.2, ZNF317, CTB-60B18.10, DDX6, AC079325.5, AFF4, EPHA6, KISS1, ST13P21, TAS2R5, CHM, ZFYVE1, PABPN1L, PPM1AP1, VPS41, NHLH1, GPR152, RASAL2, RB1CC1, MICU1, NEU1, HEXB, SEC61A2, GAPVD1, FBXO28,
PLD6, TAS2R3, ZNF79, CLNS1AP1, SON, HSPE1P22, TEX13D, TAF5, SEC31B, WNT16, EIF5, PGBP, CBARP, PRSS37, PCF11, CTD-2410N18.5, RP5-1065J22.4, GPC5, PROCA1, QSOX2, SPATA31F1, HSPA6, MCOLN1, RP11-339B21.8, TPTE2,
GATAD2B, ZFTRAF1, DUSP8, HECTD2, NPM1P26, TBC1D22B, CTB-179I1.1, VN1R11P, CTD-2396E7.7, TINCR, PRPS1P2, DNA2, RC3H2, KDM6A, NDUFAF4P4, FNDC7, ERF, SERPINE3, ADCY10, ADNP2, CD164, RP11-392O18.2, BICD1P1, DIAPH3, ODC1,
TUFT1, PRDX3P3, ATP5PD, LYPD1, TNFRSF10D, MED13, BTF3P6, VWA3A, ZNF654, RP11-45M22.4, SNAI1, NEMP1, FOXD3, CREBRF, CTB-16J4.1, ALKBH1, AMDHD2, PAPOLB, RRAGD, ATP8A2P2, FAM186B, CTNS, SLC7A5P1, ILRUN, SLC7A5P2,
COLQ, RP11-779O18.2, RP11-173A8.2, TMEM38B, DCDC2C, ZNF35, KLRC3, IQUB, RP11-1281K21.1, GPR79P, RP1-138B7.4, RP11-320L11.2, ELL, RAPGEF6, SPATA31F2P, RP11-737O24.3, CHD2, C5orf34, RSPH4A, FBXW7, SLC22A6, IGF2R, SLC43A1, ZNF782, SAMD8

Transcription factor: CCDC17 (coiled-coil domain containing 17)
